GO term: UDP-N-acetylglucosamine biosynthetic process
Species: Mus musculus
Database: Gene Ontology annotations
Description: The chemical reactions and pathways resulting in the formation of UDP-N-acetylglucosamine, a substance composed of N-acetylglucosamine, a common structural unit of oligosaccharides, in glycosidic linkage with uridine diphosphate.
Identifier: GO:0006048
Synonyms: UDP-GlcNAc biosynthesis; UDP-GlcNAc biosynthetic process; UDP-N-acetylglucosamine anabolism; UDP-N-acetylglucosamine biosynthesis; UDP-N-acetylglucosamine formation; UDP-N-acetylglucosamine synthesis
Parent terms: is a UDP-N-acetylglucosamine metabolic process; is a nucleotide-sugar biosynthetic process; is a amino sugar biosynthetic process
Aspect: biological process
Evidence codes: IBA biological aspect of ancestor; IEA electronic annotation; IMP mutant phenotype; ISO sequence orthology; ISS sequence or structural similarity; TAS traceable author statement

Genes annotated directly (9):
- Uap1l1 (UDP-N-acetylglucosamine pyrophosphorylase 1 like 1): involved in, IBA
- Gfpt1 (glutamine fructose-6-phosphate transaminase 1): involved in, ISS; IBA; IEA; ISO
- Uap1 (UDP-N-acetylglucosamine pyrophosphorylase 1): involved in, IBA; IEA
- Gnpda1 (glucosamine-6-phosphate deaminase 1): involved in, ISS; IEA; ISO
- Gnpda2 (glucosamine-6-phosphate deaminase 2): involved in, ISS; IEA; ISO
- Gfpt2 (glutamine fructose-6-phosphate transaminase 2): involved in, IBA; IEA; ISO
- Gnpnat1 (glucosamine-phosphate N-acetyltransferase 1): acts upstream of or within, TAS PMID:10777580 | involved in, IMP PMID:11013212; IEA
- Pgm3 (phosphoglucomutase 3): acts upstream of or within, IMP PMID:17548465 | involved in, ISS; IBA; IEA; ISO
- Nagk (N-acetylglucosamine kinase): involved in, IEA; ISO
